# microfibril

Organism: Xenopus tropicalis
Source: Gene Ontology annotations
Aspect: cellular component
Evidence codes: IBA biological aspect of ancestor; IEA electronic annotation

Extracellular matrix components occurring independently or along with elastin. Thought to have force-bearing functions in tendon. In addition to fibrillins, microfibrils may contain microfibrillar-Associated Proteins (MFAPs): MFAP1, MFAP2 (also known as MAGP-1), MFAP3, MFAP4, and MFAP5 (also known as MAGP-2).

Genes annotated directly (6):
- fbn3 (fibrillin 3): located in, IEA
- mfap5 (microfibril associated protein 5): located in, IEA | is active in, IBA
- fbn2 (fibrillin 2 (congenital contractural arachnodactyly)): located in, IEA
- mfap2 (microfibril associated protein 2): located in, IEA | is active in, IBA
- fbn1 (fibrillin 1): located in, IEA
- thsd4 (thrombospondin type 1 domain containing 4): is active in, IBA

Identifier: GO:0001527
Synonyms: extended fibrils
Parent terms: is a supramolecular fiber; part of elastic fiber
